Organism: Homo sapiens
Source: miEAA, NPInter mature

microRNAs (1):
- hsa-miR-106a-3p

microRNA set: RP11-618G20.4
